Structure: antennal mechanosensory and motor center AMMC Di6 neuron
Species: Drosophila melanogaster
Database: Alliance of Genome Resources curated wild-type expression
Description: Descending ipsilateral neuron whose cell body is located in the cell body rind on the posterior region of the posterior lateral protocerebrum (PLP). The primary neurite extends anteriorly to broadly form postsynaptic terminals in the antennal mechanosensory and motor center (AMMC) zones A and B, wedge, anterior and posterior ventrolateral protocerebrum (AVLP and PVLP), PLP, superior posterior slope (SPS), clamp, gorget and epaulette. One of the branches further extends ventromedially from the medial side of the PVLP to form presynaptic terminals in the saddle. It then exits the brain, projecting into the thoracic-abdominal ganglion.
Identifier: FBbt:00111491
Synonyms: AMMC-Di6
Parent terms: is a adult descending neuron; is a adult CNS neuron; part of adult central nervous system

Genes expressed here (1):
- Rcd-1r (Rcd-1 related): (adult stage, in situ reporter) PMID:26762251
